TIGD2 (tigger transposable element derived 2)
Homo sapiens, ChEA3 tissue library, upper GI

Content: genes co-expressed with the factor in samples of this tissue

Co-expressed genes (300):
ZNF648, SHISA8, RPS24P8, RBMX2P1, MIX23P3, RP11-106E7.1, RP11-211A18.2, AC067945.3, H3-5, HDAC1P1, RPS4XP20, CYP2C9, RP11-486M3.3, CXADR, ZDHHC5, HMGB1P20, YIPF7, SETP4, RP11-83M16.3, RPL21P135, RPS26P47, NPAS1, RPL21P108, DNPEP, TM4SF19-DYNLT2B,
NAGS, NOXO1, PREP, WNT10B, CCNF, RP11-1042B17.1, AC006116.20, FTH1P20, TUT1, TMEM74B, ATP6V0E2, RP11-301M17.1, RP11-157F20.1, ATP5MC1P6, PHYKPL, RPS26P3, RP11-26H16.1, RP11-588L15.1, ATP6V1G1P7, MTCO2P19, TLK1, CDC20B, NCR1, PAEP, GMNC,
SLC68A2P, RP11-346D6.4, YDJC, MASTL, ICAM4, CYP4V2, MST1L, ZNF514, NAA16, TUBD1, RP11-294O2.1, BRAT1, RP11-390K5.1, RNF135, TCHH, FOXQ1, G6PC2, TMEM39A, KRTCAP3, ANKRD22, RPS7P8, ACOT8, GNRH1, ST20-MTHFS, CBLC,
SMG9, RP11-162A23.5, CTD-2192J16.15, WASF2, TEX35, LRRC9, SLC4A11, SLC2A8, RP11-561B11.2, TSGA13, RP11-685B14.3, ZNF561, TPMT, KCNC2, RP11-263K19.8, AL590762.7, RP3-419C19.2, MTCO2P20, AC015922.5, RP11-524C21.1, RPL5P2, ZNF321P, DPPA3, EIF3KP2, HADH,
NUP62, LPO, RP11-309L24.4, DYNLT2, CDRT4, AC104451.2, FHDC1, CGB1, IRGM, ALKBH8, ZDHHC23, UTP25, UGT8, RP11-404P21.8, RASGRF1, SLC39A9, TOLLIP, RP11-18B3.2, TMEM41B, PIK3CB, ACAD8, PI4K2B, ZBTB21, PNPLA5, PHF5A,
SMARCD1, SVIP, SMARCC2, NTAN1P2, B3GNT3, HNRNPA1P14, PIP5K1B, COPS7A, ZNF138, RP11-744K17.8, PAICS, SFTPD, CDK4P1, CA8, MTND1P22, HSD17B4, SH3TC1, AC074141.3, CTA-963H5.5, CTD-2349B8.1, ZC3H3, ABCD3, KCNK1, PRKD3, BTLA,
AFG2A, RP11-448G4.2, RPS3P7, PRMT5, ENOSF1, DNAJB7, ADORA3, THOC1, C1D, INO80D, ARHGAP42P4, CDK5RAP2, IL12B, PITPNB, ZFP28, RPS5P2, LRRTM3, GBA1LP, TAF4B, MESD, TLCD4, C1GALT1C1L, ERICH1, SLC18A2, HNRNPH2,
CBARP, CCDC174, SLC29A2, AC009413.2, NUDT16L2P, AC069542.1, ZNF90, ARHGAP17, FTH1P7, SLC44A2, RP11-213G2.1, CDC14A, LYSET, ZBTB25, RBBP8, SERINC5, AC008522.1, S100A1, NAA25, RP11-417J1.3, ACTR5, CCL8, ANAPC7, LVRN, PAK2,
SLC38A4, GCNT2, SLC19A2, ZCWPW1, PIGM, TIMCC, CEP76, RPSAP12, AC016712.2, NIP7, GAS2L3, PLXNC1, BACE2, URAHP, ZNF350, ABCF3, SPIN1, RP11-460G11.2, BLNK, POLR3E, RFWD3, JPT2, CLCN2, TEDDM1, IKZF2,
BRME1, ABCC2, EXD2, TMEM161B, PSMD5, TFEB, AC005262.4, PRKCA, CAV2, SLC38A10, RP11-64K7.1, CEACAM1, PDE3B, ZNF526, RPLP1P6, RP11-10D7.5, ADPRS, TRMT2A, CCDC183, RPS23P7, SALL3, HOMEZ, TRMT2B, MISO1, CNKSR1,
ZNF433, STAG3L2, ING2, PCDHB18P, UIMC1, H2AC12, MMS19, ZSCAN16, DPY19L3, TJP2, SEC23B, DCAF17, FADS6, INTS2, RPL7AP10, RP11-109L13.1, DDX39A, GLYAT, RIN3, IDNK, ATP6V1C2, RP11-474G23.1, PARP10, EDEM3, SLC25A31,
DERL1, DSG2, NAGPA, BIN3, TTF2, TRPC3, ZNF607, ITPKC, RP3-449O17.1, RP11-8L18.2, YY1AP1, PSMA4, AC104076.2, PNMA3, HS2ST1, TLE1P1, RP11-463O9.1, RP11-569A2.2, ETFB, RP11-200A13.2, WNT9B, SLC16A10, NOP16, RP11-360O19.5, HOXC12
